# DPF2 (double PHD fingers 2) (part 5 of 7)

Organism: Homo sapiens
Source: GTRD 20.06
Method: at least one ChIP-seq meta-cluster of the factor in the promoter, -1000 to +100 bp from the transcription start site

Bound genes, continued:
LINC00968, LINC00970, LINC00973, LINC00989, LINC00996, LINC01003, LINC01010, LINC01011, LINC01012, LINC01013, LINC01016, LINC01018, LINC01038, LINC01089, LINC01091, LINC01093, LINC01097, LINC01101, LINC01108, LINC01115, LINC01116, LINC01124, LINC01126, LINC01128, LINC01132,
LINC01133, LINC01134, LINC01140, LINC01143, LINC01144, LINC01145, LINC01149, LINC01159, LINC01169, LINC01176, LINC01198, LINC01215, LINC01229, LINC01234, LINC01235, LINC01258, LINC01262, LINC01270, LINC01271, LINC01273, LINC01275, LINC01278, LINC01281, LINC01283, LINC01285,
LINC01291, LINC01293, LINC01300, LINC01303, LINC01322, LINC01331, LINC01336, LINC01347, LINC01348, LINC01350, LINC01353, LINC01354, LINC01359, LINC01363, LINC01366, LINC01376, LINC01392, LINC01393, LINC01398, LINC01399, LINC01409, LINC01411, LINC01426, LINC01431, LINC01433,
LINC01444, LINC01451, LINC01455, LINC01460, LINC01465, LINC01480, LINC01482, LINC01484, LINC01485, LINC01504, LINC01506, LINC01508, LINC01513, LINC01531, LINC01535, LINC01537, LINC01547, LINC01549, LINC01558, LINC01562, LINC01567, LINC01569, LINC01572, LINC01585, LINC01589,
LINC01592, LINC01600, LINC01602, LINC01605, LINC01607, LINC01609, LINC01619, LINC01623, LINC01625, LINC01629, LINC01635, LINC01637, LINC01654, LINC01664, LINC01671, LINC01679, LINC01684, LINC01686, LINC01703, LINC01730, LINC01736, LINC01748, LINC01750, LINC01767, LINC01770,
LINC01775, LINC01778, LINC01779, LINC01780, LINC01781, LINC01819, LINC01823, LINC01825, LINC01826, LINC01837, LINC01844, LINC01852, LINC01871, LINC01872, LINC01876, LINC01888, LINC01890, LINC01895, LINC01907, LINC01910, LINC01914, LINC01915, LINC01929, LINC01931, LINC01944,
LINC01954, LINC01960, LINC01962, LINC01970, LINC01978, LINC01980, LINC01985, LINC01990, LINC01998, LINC02015, LINC02018, LINC02026, LINC02028, LINC02029, LINC02043, LINC02052, LINC02055, LINC02064, LINC02090, LINC02093, LINC02098, LINC02099, LINC02118, LINC02126, LINC02139,
LINC02159, LINC02168, LINC02171, LINC02172, LINC02175, LINC02181, LINC02192, LINC02193, LINC02205, LINC02209, LINC02210, LINC02210-CRHR1, LINC02218, LINC02236, LINC02243, LINC02257, LINC02259, LINC02265, LINC02266, LINC02268, LINC02271, LINC02274, LINC02275, LINC02288, LINC02317,
LINC02321, LINC02324, LINC02338, LINC02352, LINC02356, LINC02361, LINC02363, LINC02366, LINC02371, LINC02377, LINC02387, LINC02391, LINC02404, LINC02410, LINC02412, LINC02426, LINC02432, LINC02453, LINC02454, LINC02458, LINC02482, LINC02517, LINC02518, LINC02525, LINC02532,
LINC02541, LINC02547, LINC02550, LINC02552, LINC02569, LINC02577, LINC02579, LINC02583, LINC02587, LINC02593, LINC02594, LINC02596, LINC02608, LINC02609, LINC02610, LINC02611, LINC02613, LINC02614, LINC02615, LINC02642, LINC02643, LINC02652, LINC02683, LINC02684, LINC02709,
LINC02723, LINC02724, LINC02733, LINC02734, LINC02739, LINC02742, LINC02754, LINC02757, LINC02762, LINC02772, LINC02777, LINC02798, LINC02800, LINC02803, LINC02815, LINC02823, LINC02831, LINC02843, LINC02845, LINC02846, LINC02848, LINC02851, LINC02863, LINC02868, LINC02870,
LINC02873, LINC02875, LINC02889, LINC02891, LINC02893, LINC02897, LINC02898, LINC02901, LINC02909, LINC02914, LINC02941, LINC02944, LINC02945, LINC02947, LINC02953, LINC02961, LINC02980, LINC02981, LINC02982, LINC02983, LINC02984, LINC02985, LINC03002, LINC03009, LINC03011,
LINC03013, LINC03014, LINC03015, LINC03016, LINC03021, LINC03023, LINC03033, LINC03040, LINC03057, LINC03062, LINC03065, LINC03070, LINC03100, LINC03122, LINC03126, LINC03133, LINC03140, LINC03143, LINC03146, LINC03235, LINGO1, LINS1, LIPA, LIPH, LIPT1,
LIPT2, LITAF, LITATS1, LIX1L, LIX1L-AS1, LLGL1, LLGL2, LLPH, LLPH-DT, LMAN1L, LMAN2, LMAN2L, LMBR1, LMBR1L, LMBRD1, LMF1, LMF1-AS1, LMF2, LMLN, LMNA, LMNB1, LMNB1-DT, LMNTD2, LMO1, LMO2,
LMO4, LMO7, LMO7-AS1, LMTK1, LMTK2, LMTK3, LMX1B, LMX1B-DT, LNC-LBCS, LNCARSR, LNCATV, LNCMB1, LNCOC1, LNCTAM34A, LNP1, LNPEP, LNPK, LNX1, LNX1-AS1, LNX2, LOC100128052, LOC100128059, LOC100128362, LOC100128770, LOC100129434,
LOC100129589, LOC100129844, LOC100129923, LOC100130357, LOC100130612, LOC100130801, LOC100131496, LOC100132834, LOC100271832, LOC100287148, LOC100287808, LOC100288416, LOC100288637, LOC100289230, LOC100419046, LOC100419293, LOC100419318, LOC100419928, LOC100420226, LOC100420647, LOC100421259, LOC100421622, LOC100422399, LOC100422418, LOC100505942,
LOC100506235, LOC100506405, LOC100507250, LOC100507562, LOC100652758, LOC100996437, LOC100996660, LOC101060000, LOC101926907, LOC101926956, LOC101927018, LOC101927143, LOC101927237, LOC101927269, LOC101927344, LOC101927413, LOC101927468, LOC101927557, LOC101927572, LOC101927575, LOC101927588, LOC101927608, LOC101927609, LOC101927661, LOC101927687,
LOC101927702, LOC101927793, LOC101927822, LOC101927839, LOC101927993, LOC101928008, LOC101928053, LOC101928093, LOC101928107, LOC101928389, LOC101928450, LOC101928525, LOC101928782, LOC101928893, LOC101928894, LOC101928924, LOC101928994, LOC101929104, LOC101929106, LOC101929269, LOC101929270, LOC101929297, LOC101929408, LOC101929470, LOC101929494,
LOC101929566, LOC101929609, LOC101929657, LOC101930100, LOC102467226, LOC102546299, LOC102723305, LOC102723324, LOC102723690, LOC102723701, LOC102723971, LOC102724159, LOC102724323, LOC102724877, LOC104613533, LOC105274304, LOC105369147, LOC105369167, LOC105369187, LOC105369728, LOC105369908, LOC105370024, LOC105370047, LOC105370103, LOC105370489,
LOC105370532, LOC105370764, LOC105370777, LOC105370792, LOC105370906, LOC105370921, LOC105370947, LOC105370954, LOC105370969, LOC105371022, LOC105371062, LOC105371083, LOC105371240, LOC105371279, LOC105371574, LOC105371734, LOC105371773, LOC105371856, LOC105372165, LOC105372244, LOC105372295, LOC105372321, LOC105372424, LOC105372430, LOC105372480,
LOC105372705, LOC105372710, LOC105372725, LOC105372738, LOC105372753, LOC105372988, LOC105373418, LOC105373440, LOC105373496, LOC105373888, LOC105373974, LOC105374171, LOC105374235, LOC105374796, LOC105374971, LOC105375070, LOC105375743, LOC105375878, LOC105375903, LOC105375924, LOC105375977, LOC105376060, LOC105376314, LOC105376892, LOC105376944,
LOC105377134, LOC105377155, LOC105377329, LOC105377797, LOC105378933, LOC105379311, LOC105379327, LOC107984010, LOC107984399, LOC107984643, LOC107984851, LOC107984948, LOC107985020, LOC107985028, LOC107985688, LOC107986277, LOC107986281, LOC107986494, LOC107986822, LOC107986837, LOC107986951, LOC115308161, LOC117779438, LOC122455340, LOC122526780,
LOC124900179, LOC124900188, LOC124900193, LOC124900212, LOC124900217, LOC124900228, LOC124900229, LOC124900237, LOC124900246, LOC124900256, LOC124900268, LOC124900275, LOC124900311, LOC124900316, LOC124900339, LOC124900352, LOC124900372, LOC124900380, LOC124900398, LOC124900414, LOC124900425, LOC124900428, LOC124900430, LOC124900431, LOC124900476,
LOC124900490, LOC124900516, LOC124900558, LOC124900632, LOC124900637, LOC124901355, LOC124901405, LOC124901409, LOC124901508, LOC124901582, LOC124901990, LOC124902108, LOC124902178, LOC124902280, LOC124902333, LOC124902453, LOC124902477, LOC124902629, LOC124902709, LOC124902752, LOC124902769, LOC124902860, LOC124902888, LOC124902923, LOC124903031,
LOC124903037, LOC124903372, LOC124903398, LOC124903523, LOC124903629, LOC124903670, LOC124903750, LOC124903852, LOC124903931, LOC124903956, LOC124904039, LOC124904048, LOC124904072, LOC124904137, LOC124904154, LOC124904411, LOC124904478, LOC124904522, LOC124904542, LOC124904546, LOC124904631, LOC124904642, LOC124904668, LOC124904669, LOC124904686,
LOC124904687, LOC124904695, LOC124904701, LOC124904795, LOC124904802, LOC124904890, LOC124904917, LOC124904986, LOC124905092, LOC124905119, LOC124905134, LOC124905170, LOC124906140, LOC124906209, LOC124906346, LOC124906348, LOC124906379, LOC124906712, LOC124906892, LOC124907725, LOC124907878, LOC124907978, LOC124908064, LOC124909446, LOC127814295,
LOC153910, LOC196469, LOC283683, LOC284788, LOC284798, LOC285804, LOC388282, LOC389602, LOC390332, LOC613206, LOC645967, LOC646012, LOC729732, LOC730098, LOC730668, LOC791091, LOC93429, LOH12CR2, LONP1, LONP2, LONRF1, LONRF3, LOXHD1, LOXL1-AS1, LOXL2,
LOXL3, LOXL4, LPAR1, LPAR2, LPAR5, LPCAT1, LPCAT3, LPCAT4, LPGAT1, LPGAT1-AS1, LPIN1, LPIN2, LPIN3, LPP, LPXN, LRAT, LRATD1, LRATD2, LRBA, LRCH1, LRCH3, LRCH4, LRCOL1, LRFN2, LRFN3,
LRFN4, LRG1, LRIG1, LRIG2, LRIG2-DT, LRMDA, LRP1, LRP1-AS, LRP10, LRP11, LRP12, LRP1B, LRP2BP, LRP3, LRP4, LRP4-AS1, LRP5, LRP5L, LRP6, LRP8, LRPAP1, LRPPRC, LRR1, LRRC1, LRRC10B,
LRRC14, LRRC14B, LRRC15, LRRC17, LRRC2-AS1, LRRC20, LRRC23, LRRC25, LRRC27, LRRC28, LRRC32, LRRC34, LRRC36, LRRC37A17P, LRRC37A3, LRRC37A5P, LRRC37A6P, LRRC37B, LRRC4, LRRC40, LRRC41, LRRC42, LRRC43, LRRC45, LRRC46,
LRRC47, LRRC49, LRRC4C, LRRC51, LRRC52, LRRC52-AS1, LRRC53, LRRC56, LRRC57, LRRC58, LRRC59, LRRC63, LRRC7, LRRC70, LRRC71, LRRC74B, LRRC75A, LRRC75B, LRRC77P, LRRC8A, LRRC8B, LRRC8C, LRRC8C-DT, LRRC8D, LRRC8E,
LRRD1, LRRFIP1, LRRFIP2, LRRIQ3, LRRK1, LRRK2, LRRN4, LRRTM3, LRSAM1, LRTM1, LRTM2, LRWD1, LSG1, LSM10, LSM11, LSM12, LSM14A, LSM14B, LSM1P2, LSM2, LSM3, LSM4, LSM5, LSM6, LSM7,
LSM8, LSP1, LSP1P4, LSR, LSS, LST1, LTA4H, LTAP1, LTB4R, LTB4R2, LTBP1, LTBP2, LTBP3, LTBP4, LTBR, LTC4S, LTN1, LTO1, LTV1, LUC7L, LUC7L2, LUC7L3, LUCAT1, LUM, LURAP1,
LURAP1L-AS1, LUZP1, LY6E, LY6G5C, LY6K, LY75, LY75-CD302, LY86, LY9, LY96, LYAR, LYL1, LYN, LYNX1, LYPD1, LYPD3, LYPD5, LYPD6B, LYPLA1, LYPLA2, LYPLAL1, LYPLAL1-DT, LYRM1, LYRM2, LYRM4,
LYRM7, LYRM9, LYSET, LYSMD1, LYSMD2, LYSMD3, LYSMD4, LYST, LYVE1, LYZ, LZIC, LZTFL1, LZTR1, LZTS1, LZTS2, LZTS3, M1AP, M6PR, MAB21L3, MACC1, MACF1, MACIR, MACO1, MACROD1, MACROH2A1,
MACROH2A2, MAD1L1, MAD2L1, MAD2L1BP, MAD2L2, MADCAM1, MADD, MAEA, MAF1, MAFA, MAFB, MAFF, MAFG, MAFK, MAGEB2, MAGED2, MAGEF1, MAGI1, MAGI3, MAGIX, MAGOH, MAGOH-DT, MAGOHB, MAHAC, MAIP1,
MAJIN, MAK, MAK16, MAL, MAL2, MALAT1, MALSU1, MALT1, MALT1-AS1, MAMDC2, MAMDC2-AS1, MAMDC4, MAML1, MAML2, MAML3, MAMLD1, MAMSTR, MAN1A1, MAN1A2, MAN1B1, MAN1B1-DT, MAN1C1, MAN2A1, MAN2A2, MAN2B1,
MAN2B2, MAN2C1, MANBA, MANBAL, MANEA, MANEA-DT, MANEAL, MANEALP1, MANF, MANSC1, MAOA, MAP1A, MAP1B, MAP1LC3B, MAP1LC3B2, MAP1S, MAP2, MAP2K1, MAP2K2, MAP2K3, MAP2K4, MAP2K5, MAP2K5-DT, MAP2K6, MAP2K7,
MAP3K1, MAP3K10, MAP3K11, MAP3K12, MAP3K13, MAP3K15, MAP3K2, MAP3K2-DT, MAP3K20, MAP3K21, MAP3K3, MAP3K4, MAP3K5, MAP3K6, MAP3K7, MAP3K7CL, MAP3K8, MAP3K9, MAP3K9-DT, MAP4, MAP4K1, MAP4K1-AS1, MAP4K2, MAP4K3, MAP4K3-DT,
MAP4K4, MAP4K5, MAP6D1, MAP7, MAP7-AS1, MAP7D1, MAP7D3, MAP9, MAPK1, MAPK10, MAPK11, MAPK12, MAPK13, MAPK14, MAPK15, MAPK1IP1L, MAPK3, MAPK6, MAPK6-DT, MAPK7, MAPK8, MAPK8IP1, MAPK8IP2, MAPK8IP3, MAPK8IP3-AS1,
MAPK9, MAPK9-DT, MAPKAP1, MAPKAPK2, MAPKAPK3, MAPKAPK5, MAPKAPK5-AS1, MAPKBP1, MAPRE1, MAPRE2, MAPRE3, MAPT, MARCHF1, MARCHF10, MARCHF2, MARCHF3, MARCHF4, MARCHF5, MARCHF6, MARCHF6-DT, MARCHF7, MARCHF8, MARCHF9, MARF1, MARK1,
MARK2, MARK2P4, MARK3, MARK4, MARS1, MARVELD1, MARVELD2, MASP1, MAST1, MAST2, MAST3, MAST4, MASTL, MAT2A, MAT2B, MATCAP1, MATCAP2, MATK, MATN1, MATN1-AS1, MAX, MAZ, MB, MB21D2, MBD1,
MBD2, MBD3, MBD3L1, MBD4, MBD5, MBD6, MBIP, MBL2, MBLAC1, MBLAC2, MBNL1, MBNL1-AS1, MBNL3, MBOAT1, MBOAT2, MBOAT4, MBOAT7, MBP, MBTD1, MBTPS1, MBTPS2, MC5R, MCAM, MCAT, MCC,
MCCC1, MCCC2, MCEE, MCEMP1, MCF2L, MCF2L2, MCF2L2P1, MCFD2, MCIDAS, MCL1, MCM10, MCM2, MCM3, MCM3AP, MCM3AP-AS1, MCM4, MCM5, MCM7, MCM8, MCM8-AS1, MCM9, MCMBP, MCOLN1, MCOLN2, MCOLN3,
MCPH1, MCPH1-DT, MCRIP1, MCRIP2, MCTP1, MCTP2, MCTS1, MCTS2, MCU, MCUB, MCUR1, MDC1, MDFIC, MDGA1, MDGA2, MDH1, MDH1B, MDH2, MDK, MDM2, MDM4, MDN1, MDP1, ME1, ME2,
MEA1, MEAF6, MEAK7, MECOM, MECP2, MECR, MED1, MED10, MED12L, MED13, MED13L, MED14, MED15, MED16, MED17, MED18, MED20, MED22, MED23, MED24, MED25, MED26, MED28, MED28-DT, MED29,
MED30, MED4, MED7, MED8, MED9, MEF2A, MEF2C, MEF2C-AS1, MEF2C-AS2, MEF2D, MEFV, MEGF11, MEGF6, MEGF8, MEGF9, MEI1, MEIG1, MEIKIN, MEIOB, MEIOC, MEIS1, MEIS2, MEIS3, MELTF, MELTF-AS1,
MEMO1, MEMO1P4, MEN1, MEOX1, MEOX2, MEPCE, MERTK, MESD, MESP1, MET, METAP1, METAP1D, METAP2, Metazoa_SRP, METRN, METRNL, METTL1, METTL13, METTL14, METTL14-DT, METTL15, METTL16, METTL18, METTL21A, METTL23,
METTL25, METTL25B, METTL26, METTL2A, METTL2B, METTL3, METTL4, METTL5, METTL6, METTL8, METTL9, MEX3A, MEX3B, MEX3C, MEX3D, MFAP1, MFAP2, MFAP3, MFAP4, MFAP5, MFF, MFF-DT, MFGE8, MFHAS1, MFN1,
MFN2, MFNG, MFSD1, MFSD11, MFSD12, MFSD2A, MFSD6, MFSD8, MGA, MGAM2, MGAT1, MGAT2, MGAT3, MGAT4A, MGAT4B, MGAT5, MGAT5B, MGC16275, MGLL, MGME1, MGMT, MGP, MGRN1, MGST1, MGST2,
MGST3, MHENCR, MIA2, MIA2-AS1, MIA3, MIAT, MIATNB, MIB1, MIB2, MICA, MICA-AS1, MICAL1, MICAL2, MICAL3, MICALL1, MICALL2, MICB, MICOS10, MICOS10-DT, MICOS13, MICU1, MICU2, MICU3, MID1, MID1IP1,
MIDEAS, MIDEAS-AS1, MIDN, MIEF1, MIEF2, MIEN1, MIER1, MIER2, MIF, MIF4GD, MIF4GD-DT, MIGA1, MIGA2, MIIP, MILIP, MILR1, MIMS1, MIMS2, MINAR1, MINCR, MINDY1, MINDY2, MINDY2-DT, MINDY4, MINK1,
MINPP1, MIOS, MIOX, MIPEP, MIPEPP3, MIPOL1, MIR100HG, MIR106AHG, MIR1183, MIR1205, MIR1206, MIR1208, MIR124-1HG, MIR1245B, MIR1249, MIR1250, MIR125A, MIR125B2, MIR1265, MIR1269B, MIR1273C, MIR128-1, MIR1284, MIR1293, MIR1302-3,
MIR130AHG, MIR132, MIR137HG, MIR138-1, MIR138-2, MIR140, MIR141, MIR142HG, MIR145, MIR146B, MIR1470, MIR148A, MIR148B, MIR150, MIR153-1, MIR1538, MIR155HG, MIR17HG, MIR188, MIR1915, MIR1915HG, MIR193A, MIR193B, MIR193BHG, MIR194-2HG,
MIR1976, MIR199A2, MIR199B, MIR200B, MIR200C, MIR200CHG, MIR205HG, MIR210, MIR210HG, MIR2113HG, MIR212, MIR219A1, MIR219B, MIR222, MIR223HG, MIR22HG, MIR23A, MIR27A, MIR297, MIR298, MIR301A, MIR30A, MIR30B, MIR3120, MIR3122,
MIR3124, MIR3142HG, MIR3143, MIR3153, MIR3154, MIR3155A, MIR3160-1, MIR3161, MIR3163, MIR3178, MIR3180-4, MIR3180-5, MIR3181, MIR3185, MIR3188, MIR3189, MIR3190, MIR3193, MIR3199-2, MIR3202-2, MIR320A, MIR320C1, MIR33A, MIR345, MIR346,
MIR34AHG, MIR3611, MIR3613, MIR3617, MIR3621, MIR3622B, MIR3646, MIR3649, MIR3659HG, MIR365BHG, MIR3661, MIR3662, MIR3663, MIR3665, MIR3675, MIR3678, MIR3680-1, MIR3680-2, MIR3681HG, MIR3686, MIR3713, MIR378A, MIR378D2HG, MIR3912, MIR3913-1,
MIR3914-1, MIR3921, MIR3925, MIR3926-2, MIR3928, MIR3934, MIR3936HG, MIR3939, MIR3945HG, MIR3973, MIR411, MIR425, MIR4252, MIR4257, MIR4258, MIR4263, MIR4270, MIR4276, MIR4281, MIR4287, MIR4289, MIR4293, MIR4295, MIR4421, MIR4422HG,
MIR4425, MIR4434, MIR4435-1, MIR4435-2, MIR4435-2HG, MIR4437, MIR4439, MIR4441, MIR4449, MIR4453HG, MIR4458HG, MIR4466, MIR4470, MIR4479, MIR4482, MIR4487, MIR4492, MIR4500HG, MIR4505, MIR4512, MIR4513, MIR4515, MIR4519, MIR4521, MIR4522,
MIR4525, MIR4530, MIR4531, MIR4533, MIR4537, MIR454, MIR4638, MIR4645, MIR4655, MIR4659B, MIR4664, MIR4665, MIR4672, MIR4674, MIR4681, MIR4690, MIR4696, MIR4706, MIR4708, MIR4710, MIR4715, MIR4725, MIR4727, MIR4729, MIR4733,
MIR4734, MIR4736, MIR4740, MIR4752, MIR4754, MIR4757, MIR4766, MIR4787, MIR4795, MIR4797, MIR4799, MIR4802, MIR4999, MIR5000, MIR502, MIR505, MIR5087, MIR5091, MIR5092, MIR5093, MIR5094, MIR5188, MIR5189, MIR5192, MIR5194,
MIR5197, MIR532, MIR548AC, MIR548AL, MIR548AW, MIR548C, MIR548H2, MIR548H3, MIR548H5, MIR548U, MIR548X2, MIR549A, MIR550A2, MIR550B1, MIR5583-1, MIR5588, MIR567, MIR5684, MIR5687, MIR5689HG, MIR5695, MIR5696, MIR5700, MIR5708, MIR574,
MIR584, MIR587, MIR591, MIR595, MIR6068, MIR607, MIR6076, MIR6083, MIR6089, MIR609, MIR6090, MIR615, MIR616, MIR626, MIR638, MIR647, MIR6499, MIR6508, MIR6509, MIR6512, MIR6737, MIR6747, MIR6754, MIR6768, MIR6776,
MIR6781, MIR6782, MIR6784, MIR6786, MIR6790, MIR6813, MIR6815, MIR6821, MIR6825, MIR6835, MIR6853, MIR6860, MIR6870, MIR6871, MIR6892, MIR7-2, MIR7-3, MIR7-3HG, MIR7153, MIR7155, MIR759, MIR760, MIR762, MIR762HG, MIR7845,
MIR7848, MIR7849, MIR7850, MIR7852, MIR7973-1, MIR7974, MIR7977, MIR8071-1, MIR8074, MIR9-1HG, MIR9-3HG, MIR933, MIR942, MIR99AHG, MIR99B, MIRLET7A2, MIRLET7E, MIRLET7I, MIRLET7IHG, MIS12, MIS18A, MIS18BP1, MISFA, MISO1, MISP3,
MITD1, MITF, MIX23, MKI67, MKKS, MKLN1, MKLN1-AS, MKNK1, MKNK2, MKRN1, MKRN2, MKRN2OS, MKRN3, MKS1, MKX, MLANA, MLC1, MLEC, MLF1, MLF1-DT, MLF2, MLH1, MLH3, MLKL, MLLT1,
MLLT10, MLLT10P2, MLLT6, MLST8, MLX, MLXIP, MLXIPL, MLYCD, MMAB, MMACHC, MMADHC, MMADHC-DT, MME, MMP10, MMP11, MMP14, MMP16, MMP17, MMP19, MMP2, MMP24OS, MMP25, MMP26, MMP28, MMP7,
MMP8, MMP9, MMRN2, MMS19, MMS22L, MMUT, MNAT1, MND1, MNDA, MNMIP1, MNS1, MNT, MOAP1, MOB1A, MOB1B, MOB3A, MOB3B, MOB3C, MOB4, MOCS2, MOCS2-DT, MOCS3, MOGS, MOK, MON1A,
MON1B, MON2, MORC2, MORC3, MORF4L1, MORF4L2, MORN1, MORN2, MORN3, MORN4, MORN5, MOSMO, MOSPD1, MOSPD2, MOSPD3, MOV10, MOV10L1, MPC1, MPC2, MPDU1, MPDU1-AS1, MPDZ, MPEG1, MPG, MPHOSPH10,
MPHOSPH10P1, MPHOSPH6, MPHOSPH8, MPHOSPH9, MPI, MPIG6B, MPLKIP, MPND, MPO, MPP1, MPP2, MPP3, MPP4, MPP7, MPPE1, MPRIP, MPST, MPV17, MPZ, MPZL1, MR1, MRAS, MRC2, MRE11, MREG,
MRFAP1, MRFAP1L1, MRFAP1L2, MRGBP, MRGPRF-AS1, MRGPRG-AS1, MRM1, MRM2, MRM3, MRNIP, MRNIP-DT, MRO, MROCKI, MROH1, MROH3P, MROH5, MROH6, MROH8, MRPL1, MRPL10, MRPL11, MRPL12, MRPL13, MRPL14, MRPL15,
MRPL16, MRPL17, MRPL18, MRPL2, MRPL20, MRPL20-AS1, MRPL21, MRPL22, MRPL23, MRPL27, MRPL28, MRPL3, MRPL30, MRPL32, MRPL33, MRPL34, MRPL35, MRPL36, MRPL37, MRPL38, MRPL39, MRPL4, MRPL40, MRPL42P6, MRPL43,
MRPL44, MRPL45, MRPL46, MRPL47, MRPL48, MRPL49, MRPL51, MRPL53, MRPL54, MRPL55, MRPL58, MRPL9, MRPS10, MRPS11, MRPS12, MRPS14, MRPS15, MRPS16, MRPS18B, MRPS18C, MRPS2, MRPS21, MRPS22, MRPS23, MRPS24,
MRPS25, MRPS27, MRPS28, MRPS30, MRPS30-DT, MRPS31, MRPS31P5, MRPS33, MRPS34, MRPS35, MRPS5, MRPS6, MRPS7, MRPS9, MRPS9-AS1, MRRF, MRTFA, MRTFB, MRTO4, MS4A1, MS4A14, MS4A15, MS4A3, MS4A4A, MS4A4E,
MS4A6A, MS4A7, MSANTD1, MSANTD2, MSANTD2-AS1, MSANTD3, MSANTD4, MSC, MSC-AS1, MSGN1, MSH3, MSH4, MSH5, MSH5-SAPCD1, MSH6, MSI2, MSL1, MSL2, MSL3, MSLNL, MSMO1, MSMP, MSN, MSR1, MSRB1,
MSRB2, MSRB3, MST1, MST1L, MSTO1, MT-ATP6, MT-ATP8, MT-CO1, MT-CO2, MT-CO3, MT-ND2, MT-ND6, MT-RNR1, MT-TD, MT-TE, MT-TF, MT-TI, MT-TK, MT-TM, MT-TP, MT-TQ, MT-TS1, MT-TT, MT-TW, MT1E,
MT1F, MT1G, MT1X, MT2A, MTA1, MTA1-DT, MTA2, MTA3, MTAP, MTARC1, MTARC2, MTBP, MTCH1, MTCH2, MTCL1, MTCL2, MTCO1P3, MTCO3P12, MTCP1, MTDH, MTERF1, MTERF2, MTERF3, MTERF4, MTF1,
MTF2, MTFMT, MTFP1, MTFR1, MTFR1L, MTFR2, MTG1, MTG2, MTHFD1, MTHFD1L, MTHFD2, MTHFD2L, MTHFD2P1, MTHFR, MTHFS, MTHFSD, MTIF2, MTIF3, MTLN, MTMR1, MTMR10, MTMR11, MTMR12, MTMR14, MTMR2,
MTMR3, MTMR4, MTMR7, MTMR9, MTMR9LP, MTNAP1, MTND2P25, MTND5P28, MTO1, MTOR, MTOR-AS1, MTPAP, MTPN, MTR, MTRES1, MTREX, MTRF1L, MTRFR, MTRR, MTSS1, MTSS2, MTTP, MTURN, MTUS1, MTUS2,
MTX1, MTX2, MTX3, MUC1, MUC12, MUC12-AS1, MUC13, MUCL1, MUCL3, MUS81, MUSTN1, MUTYH, MVB12A, MVB12B, MVD, MVK, MVP, MX1, MX2, MXD1, MXD3, MXD4, MXI1, MXRA7, MXRA8,
MYADM, MYB, MYBBP1A, MYBL1, MYBPC1, MYBPC2, MYBPH, MYBPHL, MYC, MYCBP, MYCBP2, MYCBP2-AS1, MYCBPAP, MYCL, MYCN, MYCNUT, MYD88, MYEF2, MYEOV, MYG1, MYH10, MYH14, MYH15, MYH7B, MYH9,
MYH9-DT, MYHAS, MYL11, MYL12-AS1, MYL12A, MYL12B, MYL2, MYL3, MYL4, MYL5, MYL6, MYL6B, MYL6B-AS1, MYLIP, MYLK, MYLK3, MYMX, MYNN, MYO10, MYO15A, MYO15B, MYO16, MYO18A, MYO18B, MYO19,
MYO1A, MYO1B, MYO1B-AS1, MYO1C, MYO1D, MYO1E, MYO1F, MYO1G, MYO1H, MYO3B-AS1, MYO5A, MYO5B, MYO6, MYO7A, MYO9A, MYO9B, MYOCOS, MYOF, MYOM1, MYOM2, MYOM3, MYORG, MYOZ1, MYOZ3, MYPOP,
MYRF, MYRIP, MYSM1, MZB1, MZF1, MZT1, MZT2A, MZT2B, N4BP1, N4BP2, N4BP2L1, N4BP2L2, N4BP3, NAA10, NAA15, NAA16, NAA20, NAA25, NAA30, NAA35, NAA38, NAA40, NAA50, NAA50P2, NAA60,
NAA80, NAAA, NAALADL2, NAB1, NAB2, NABP1, NABP2, NACA, NACA4P, NACC1, NACC2, NADK, NADK2, NADSYN1, NAE1, NAF1, NAGA, NAGK, NAGLU, NAGPA, NAIF1, NAIP, NALCN, NALCN-AS1, NALF1,
NALT1, NAMPT, NAMPT-AS1, NANOS1, NANOS3, NANP, NANS, NAP1L1, NAP1L4, NAP1L5, NAPA, NAPEPLD, NAPG, NAPRT, NAPSA, NAPSB, NARF, NARF-AS2, NARS1, NARS2, NASP, NAT1, NAT10, NAT14, NAT16,
NAT9, NAV1, NAV2, NAV3, NAXD, NAXE, NAXEP2, NBAS, NBDY, NBEAL1, NBEAL2, NBN, NBPF1, NBPF11, NBPF12, NBPF14, NBPF15, NBPF19, NBPF25P, NBPF26, NBPF9, NBR1, NBR2, NCALD, NCAM1,
NCAM1-AS2, NCAM2, NCAPD2, NCAPD3, NCAPG, NCAPG2, NCAPH, NCAPH2, NCBP1, NCBP2, NCBP2AS2, NCBP2L, NCBP3, NCDN, NCEH1, NCF2, NCF4, NCK1, NCK1-DT, NCK2, NCKAP1, NCKAP1L, NCKAP5L, NCKIPSD, NCLN,
NCOA1, NCOA2, NCOA3, NCOA4, NCOA5, NCOA6, NCOA7, NCOR1, NCOR2, NCR1, NCR3, NCR3LG1, NCS1, NCSTN, NDC1, NDC80, NDE1, NDE1P2, NDEL1, NDFIP1, NDFIP2, NDFIP2-AS1, NDOR1, NDRG1, NDRG2,
NDRG3, NDRG4, NDST1, NDST2, NDUFA10, NDUFA11, NDUFA12, NDUFA13, NDUFA2, NDUFA3, NDUFA5P3, NDUFA6, NDUFA6-DT, NDUFA7, NDUFA8, NDUFA9, NDUFAB1, NDUFAF1, NDUFAF3, NDUFAF4, NDUFAF5, NDUFAF6, NDUFAF7, NDUFAF8, NDUFB10,
NDUFB11, NDUFB2, NDUFB3, NDUFB4P2, NDUFB5, NDUFB6, NDUFB7, NDUFB8, NDUFB9, NDUFC1, NDUFC2, NDUFC2-KCTD14, NDUFS1, NDUFS2, NDUFS3, NDUFS4, NDUFS5, NDUFS6, NDUFS7, NDUFV1, NDUFV1-DT, NDUFV2, NDUFV2-AS1, NDUFV3, NEAT1,
NEBL, NECAB2, NECAB3, NECAP1, NECAP2, NECTIN1, NECTIN1-AS1, NECTIN2, NECTIN4, NEDD1, NEDD4, NEDD4L, NEDD8, NEDD8-MDP1, NEDD9, NEGR1, NEIL1, NEIL2, NEIL3, NEK1, NEK10, NEK11, NEK2, NEK3, NEK4,
NEK5, NEK6, NEK7, NEK8, NEK9, NELFA, NELFB, NELFCD, NELFE, NEMF, NEMP1, NEMP2, NEMP2-DT, NENF, NEO1, NEPRO-AS1, NES, NET1, NETO2, NEU1, NEU3, NEU4, NEURL1, NEURL1-AS1, NEURL2,
NEURL3, NEURL4, NEUROD4, NEUROG3, NEXN, NF1, NF2, NFAM1, NFAT5, NFATC1, NFATC2, NFATC2IP, NFATC3, NFATC4, NFE2, NFE2L1, NFE2L1-DT, NFE2L2, NFE2L3, NFE4, NFIA, NFIA-AS1, NFIB, NFIB-AS1, NFIC,
NFIL3, NFIX, NFKB1, NFKB2, NFKBIA, NFKBID, NFKBIE, NFKBIL1, NFKBIZ, NFS1, NFU1, NFX1, NFYA, NFYB, NFYC, NGDN, NGEF, NGF-AS1, NGFR, NGLY1, NGRN, NHEJ1, NHERF1, NHERF2, NHLRC1,
NHLRC2, NHLRC3, NHLRC4, NHP2, NHS, NHSL1, NHSL2, NHSL3, NIBAN1, NIBAN2, NIBAN3, NICN1, NICOL1, NIF3L1, NIFK, NIFK-AS1, NIN, NINJ1, NINJ2, NINJ2-AS1, NINL, NIP7, NIPA1, NIPA2, NIPAL1,
NIPAL2, NIPAL3, NIPBL, NIPSNAP1, NIPSNAP2, NIPSNAP3A, NISCH, NIT1, NIT2, NKAIN1, NKAIN4, NKAP, NKAPD1, NKAPP1, NKD1, NKG7, NKILA, NKIRAS1, NKIRAS2, NKPD1, NKRF, NKTR, NKX3-2, NKX6-3, NLE1,
NLGN1, NLGN4Y, NLK, NLN, NLRC3, NLRC4, NLRC5, NLRP1, NLRP10, NLRP12, NLRP14, NLRP2, NLRP3, NLRP4, NLRP6, NLRP7, NLRX1, NMD3, NME1, NME1-NME2, NME2, NME3, NME4, NME5, NME6,
NME7, NME9, NMI, NMNAT1, NMNAT2, NMRAL1, NMRK1, NMT1, NMT2, NMU, NMUR1, NNMT, NOA1, NOAZFP, NOB1, NOC3L, NOC4L, NOCT, NOD1, NOD2, NOG, NOL10, NOL11, NOL12, NOL3,
NOL4L, NOL4L-AS1, NOL4L-DT, NOL6, NOL7, NOL8, NOL9, NOLC1, NOM1, NOMO1, NOMO3, NONO, NOP10, NOP14, NOP16, NOP2, NOP53, NOP56, NOP58, NOP9, NOPCHAP1, NORAD, NOS1AP, NOS3, NOSIP,
NOSTRIN, NOTCH1, NOTCH2, NOTCH2NLA, NOTCH4, NOTUM, NOVA1, NOX1, NOX5, NOXA1, NOXO1, NPAS1, NPAS2, NPAS3, NPAT, NPB, NPBWR2, NPC1, NPC2, NPDC1, NPEPPS, NPEPPSP1, NPFFR2, NPHP1, NPHP3,
NPHP3-ACAD11, NPHP3-AS1, NPHP4, NPHS1, NPIPB2, NPIPB8, NPL, NPLOC4, NPM1, NPM2, NPM3, NPPA-AS1, NPPB, NPPC, NPRL2, NPRL3, NPSR1-AS1, NPTN, NPTX1, NPTX2, NPTXR, NPW, NPY1R, NQO1, NQO1-AS1,
NQO1-DT, NQO2, NQO2-AS1, NR0B2, NR1D1, NR1D2, NR1H2, NR1H3, NR1I2, NR2C1, NR2C2, NR2E3, NR2F1, NR2F1-AS1, NR2F2, NR2F2-AS1, NR2F6, NR3C1, NR3C2, NR4A1, NR4A1AS, NR4A2, NR4A3, NR6A1, NRARP,
NRAS, NRAV, NRBF2, NRBP1, NRBP2, NRDC, NRDE2, NREP, NREP-AS1, NRF1, NRG1, NRG2, NRG4, NRGN, NRIP1, NRIP3-DT, NRM, NRP1, NRP2, NRROS, NRSN2, NRSN2-AS1, NRXN1, NRXN2, NRXN3,
NSA2, NSD1, NSD2, NSD3, NSF, NSFL1C, NSG2, NSL1, NSMAF, NSMCE1, NSMCE1-DT, NSMCE2, NSMCE3, NSMCE4A, NSMF, NSRP1, NSUN2, NSUN3, NSUN4, NSUN5, NSUN5P2, NSUN6, NSUN7, NT5C, NT5C2,
NT5C3A, NT5C3B, NT5DC1, NT5DC2, NT5DC3, NT5E, NT5M, NTAN1, NTAQ1, NTHL1, NTMT1, NTN1, NTN3, NTN4, NTNG1, NTNG2, NTRAS, NTRK1, NTRK2, NTS, NTSR1, NUAK1, NUB1, NUBP1, NUBP2,
NUBPL, NUCB2, NUCKS1, NUCLEOLIN, NUDC, NUDCD1, NUDCD3, NUDT1, NUDT12, NUDT13, NUDT16L1, NUDT17, NUDT18, NUDT19, NUDT2, NUDT22, NUDT3, NUDT4, NUDT5, NUDT6, NUDT7, NUDT8, NUDT9, NUF2, NUFIP1,
NUFIP2, NUGGC, NUMA1, NUMA1-AS1, NUMBL, NUP107, NUP133, NUP153, NUP155, NUP160, NUP188, NUP205, NUP210, NUP210L, NUP214, NUP35, NUP37, NUP42, NUP43, NUP50, NUP50-DT, NUP54, NUP58, NUP62, NUP85,
NUP88, NUP93, NUP93-DT, NUP98, NUPR1, NUS1, NUSAP1, NUTF2, NUTM1, NUTM2A-AS1, NUTM2B-AS1, NVL, NWD1, NXF1, NXF3, NXN, NXNL2, NXPE3, NXPH3, NXPH4, NXT1, NXT2, NYAP1, NYNRIN, OAF,
OARD1, OAS1, OASL, OASL2P, OAT, OAZ1, OAZ2, OAZ3, OBI1, OBSCN-AS1, OBSL1, OCEL1, OCIAD1, OCLN, OCRL, OCSTAMP, ODAD1, ODAD4, ODC1, ODF2, ODF2-AS1, ODF2L, ODR4, OFD1, OGA,
OGDH, OGDHL, OGFOD2, OGFOD3, OGFR, OGFR-AS1, OGFRL1, OGG1, OGT, OIP5, OIP5-AS1, OLA1, OLAH, OLFM1, OLFM2, OLFML2A, OLFML2B, OLFML3, OLIG1, OLMALINC, OLR1, OMA1, ONECUT1, ONECUT3, OOEP,
OPA1, OPA3, OPLAH, OPN3, OPN4, OPN5, OPRL1, OPTN, OR10AA1P, OR13C2, OR1F2P, OR1X1P, OR1X5P, OR2L5, OR2T4, OR2W1-AS1, OR4D10, OR4K17, OR6K6, OR6P1, OR7A5, OR7E14P, OR8A2P, OR8B6P, OR8D1,
OR8Q1P, OR8X1P, OR9M1P, ORAI1, ORAI2, ORAI3, ORC1, ORC2, ORC3, ORC4, ORC5, ORC6, ORM2, ORMDL1, ORMDL2, OS9, OSBP, OSBP2, OSBPL10, OSBPL11, OSBPL1A, OSBPL3, OSBPL5, OSBPL6, OSBPL7,
OSBPL8, OSBPL9, OSCAR, OSCP1, OSER1, OSER1-DT, OSGEP, OSGEPL1, OSGEPL1-AS1, OSGIN1, OSGIN2, OSM, OSMR, OSR2, OST4, OSTC, OSTF1, OSTM1, OTOGL, OTOP2, OTUB1, OTUB2, OTUD1, OTUD3, OTUD4,
OTUD5, OTUD6B, OTUD6B-AS1, OTUD7A, OTUD7B, OTULIN, OTULIN-DT, OTULINL, OTX1, OTX2P2, OVCA2, OVGP1, OVOL1-AS1, OVOL2, OVOS2P, OXA1L, OXA1L-DT, OXCT1, OXER1, OXLD1, OXNAD1, OXR1, OXSM, OXSR1, OXTR,
P2RX1, P2RX4, P2RX5, P2RX5-TAX1BP3, P2RX6, P2RX7, P2RY12, P2RY14, P2RY2, P2RY6, P2RY8, P3H1, P3H2, P3H2-AS1, P3H3, P3H4, P4HA1, P4HA2, P4HA2-AS1, P4HA3, P4HB, P4HTM, PAAF1, PABIR1, PABIR2,
PABIR3, PABPC1, PABPC1L, PABPC4, PABPN1, PACC1, PACRG, PACRGL, PACS1, PACS2, PACSIN1, PACSIN2, PACSIN3, PADI1, PADI2, PADI4, PAEP, PAF1, PAFAH1B1, PAFAH1B2, PAFAH1B3, PAFAH2, PAG1, PAH, PAICS,
PAIP1, PAIP2, PAIP2B, PAK1, PAK1IP1, PAK2, PAK4, PAK5, PALB2, PALD1, PALLD, PALM, PALM3, PALMD, PALS1, PALS2, PAM, PAM16, PAMR1, PAN2, PAN3, PANK1, PANK1-AS1, PANK2, PANK3,
PANK4, PANO1, PANX1, PANX2, PAOX, PAPLN, PAPOLA, PAPOLG, PAPSS1, PAPSS2, PAQR3, PAQR4, PAQR5, PAQR6, PAQR8, PAQR9, PAQR9-AS1, PARAIL, PARD3, PARD6A, PARD6B, PARD6G-AS1, PARGP1, PARK7, PARL,
PARM1, PARN, PARP1, PARP10, PARP11, PARP12, PARP14, PARP15, PARP16, PARP2, PARP3, PARP4, PARP6, PARP8, PARP9, PARPBP, PARS2, PARVA, PARVB, PARVG, PASK, PATJ, PATL1, PATL1-DT, PATL2,
PATZ1, PAWR, PAWRP1, PAX5, PAX6, PAX8-AS1, PAX9, PAXBP1, PAXBP1-AS1, PAXIP1, PAXIP1-DT, PBDC1, PBK, PBLD, PBRM1, PBX1, PBX1-AS1, PBX2, PBX3, PBX4, PBXIP1, PC, PCAT19, PCAT5, PCAT7,
PCBD2, PCBP1, PCBP1-AS1, PCBP2, PCBP2-OT1, PCBP3, PCBP4, PCCA, PCCB, PCDH1, PCDH12, PCDH18, PCDH9, PCDHA13, PCDHAC1, PCDHB16, PCDHB2, PCDHGA4, PCDHGA7, PCDHGB7, PCDHGC3, PCED1A, PCED1B, PCED1B-AS1, PCF11,
PCGF1, PCGF2, PCGF3, PCGF3-AS1, PCGF5, PCGF6, PCID2, PCIF1, PCK1, PCK2, PCLAF, PCM1, PCMT1, PCMTD1, PCMTD2, PCNA, PCNP, PCNT, PCNX1, PCNX2, PCNX3, PCNX4, PCNX4-DT, PCOLCE, PCOLCE-AS1,
PCSK1, PCSK1N, PCSK4, PCSK5, PCSK6, PCSK7, PCTP, PCYOX1, PCYOX1L, PCYT1A, PCYT2, PDAP1, PDCD1, PDCD10, PDCD11, PDCD1LG2, PDCD2, PDCD2P1, PDCD4, PDCD5, PDCD6, PDCD6IPP2, PDCL, PDCL3, PDE11A
